Organism: Homo sapiens
Source: miEAA, miRPathDB GO Biological process mature

microRNAs (33):
hsa-miR-101-3p, hsa-miR-128-3p, hsa-miR-130a-3p, hsa-miR-130b-3p, hsa-miR-133b, hsa-miR-135b-5p, hsa-miR-139-3p, hsa-miR-140-5p, hsa-miR-141-3p, hsa-miR-144-3p, hsa-miR-155-5p, hsa-miR-181a-5p, hsa-miR-193a-3p, hsa-miR-196b-5p, hsa-miR-199a-3p, hsa-miR-199a-5p, hsa-miR-19a-3p, hsa-miR-200a-3p, hsa-miR-200b-3p, hsa-miR-200c-3p, hsa-miR-204-5p, hsa-miR-205-5p, hsa-miR-214-3p, hsa-miR-26a-5p, hsa-miR-27a-3p,
hsa-miR-296-5p, hsa-miR-34c-5p, hsa-miR-363-3p, hsa-miR-378a-3p, hsa-miR-495-3p, hsa-miR-499a-3p, hsa-miR-574-3p, hsa-miR-7159-5p

microRNA set: cardiac muscle tissue growth
